norethisterone
Homo sapiens, DrugCentral

Targets (6):
- PGR (progesterone receptor): agonist; mechanism of action; pED50 11.26; nuclear hormone receptor
- NR3C1 (nuclear receptor subfamily 3 group C member 1): pKi 6.706; nuclear hormone receptor
- SHBG (sex hormone binding globulin): pKd 7.97; secreted
- SLC6A4 (solute carrier family 6 member 4): pKi 5.618; transporter
- AR (androgen receptor): pIC50 7.12; nuclear hormone receptor
- ESR1 (estrogen receptor 1): pKi 6.636; nuclear hormone receptor
